Phenotype: Abnormality of orbicularis oris muscle
Species: Homo sapiens
Database: Human Phenotype Ontology gene annotations
Description: An abnormality of an orbicularis oris muscle.
Identifier: HP:3000010
Parent terms: is a Abnormality of muscle of facial expression

Genes with this phenotype in their diseases (6):
- ABCD3 (ATP binding cassette subfamily D member 3): Oculopharyngodistal myopathy (ORPHA:98897, very rare)
- GIPC1 (GIPC PDZ domain containing family member 1): Oculopharyngodistal myopathy (ORPHA:98897, very rare)
- LRP12 (LDL receptor related protein 12): Oculopharyngodistal myopathy (ORPHA:98897, very rare)
- NOTCH2NLC (notch 2 N-terminal like C): Oculopharyngodistal myopathy (ORPHA:98897, very rare)
- NUTM2B-AS1 (NUTM2B antisense RNA 1): Oculopharyngodistal myopathy (ORPHA:98897, very rare)
- RILPL1 (Rab interacting lysosomal protein like 1): Oculopharyngodistal myopathy (ORPHA:98897, very rare)
